# 3-4 toe syndactyly

Organism: Homo sapiens
Source: Human Phenotype Ontology gene annotations

Syndactyly with fusion of toes three and four.

Genes with this phenotype in their diseases (7):
- HOXD13 (homeobox D13): syndactyly type 5 (OMIM:186300, 2/13)
- SALL1 (spalt like transcription factor 1): Townes-Brocks syndrome 1 (OMIM:107480)
- GJA1 (gap junction protein alpha 1): oculodentodigital dysplasia (OMIM:164200)
- CDH3 (cadherin 3): EEM syndrome (OMIM:225280, 1/5)
- CCNQ (cyclin Q): syndactyly-telecanthus-anogenital and renal malformations syndrome (OMIM:300707, 1/1)
- RHOA (ras homolog family member A): ectodermal dysplasia with facial dysmorphism and acral, ocular, and brain anomalies (OMIM:618727, 1/7)
- SMO (smoothened, frizzled class receptor): Curry-Jones syndrome (OMIM:601707, 3/10)

Identifier: HP:0009779
Synonyms: syndactyly of 3rd - 4th toes; Webbed 3rd-4th toes
Parent terms: is a Toe syndactyly
